Organism: Rattus norvegicus
Source: Alliance of Genome Resources disease annotations
Evidence codes: IDA direct assay; IEA electronic annotation; IEP expression pattern; IMP mutant phenotype

Associated genes (41):
- Bcl2 (BCL2, apoptosis regulator): implicated via orthology, IEA based on BCL2 (Hsa)
- Cyp24a1 (cytochrome P450, family 24, subfamily a, polypeptide 1): marker via orthology, IEA based on CYP24A1 (Hsa)
- Mmp3 (matrix metallopeptidase 3): implicated via orthology, IEA based on MMP3 (Hsa)
- Ctsb (cathepsin B): marker via orthology, IEA based on CTSB (Hsa)
- Becn1 (beclin 1): marker via orthology, IEA based on BECN1 (Hsa) | marker, IEP PMID:22301112
- Mir21 (microRNA 21): marker via orthology, IEA based on MIR21 (Hsa)
- Ptges (prostaglandin E synthase): marker, IEP PMID:22165968
- Birc3 (baculoviral IAP repeat-containing 3): implicated via orthology, IEA based on BIRC3 (Hsa)
- Foxp1 (forkhead box P1): implicated via orthology, IEA based on FOXP1 (Hsa)
- Tnfrsf10b (TNF receptor superfamily member 10b): implicated via orthology, IEA based on TNFRSF10A (Hsa)
- Ghrl (ghrelin and obestatin prepropeptide): implicated via orthology, IEA based on GHRL (Hsa)
- Grb7 (growth factor receptor bound protein 7): implicated via orthology, IEA based on GRB7 (Hsa)
- Ptger2 (prostaglandin E receptor 2): marker, IEP PMID:22165968
- Casp8 (caspase 8): implicated via orthology, IEA based on CASP8 (Hsa)
- Gstm2 (glutathione S-transferase mu 2): implicated via orthology, IEA based on GSTM1 (Hsa)
- Arid1a (AT-rich interaction domain 1A): marker via orthology, IEA based on ARID1A (Hsa)
- Ptgs2 (prostaglandin-endoperoxide synthase 2): marker, IEP PMID:22165968 | marker via orthology, IEA based on PTGS2 (Hsa)
- Gstm1 (glutathione S-transferase mu 1): implicated via orthology, IEA based on GSTM1 (Hsa)
- Ptger4 (prostaglandin E receptor 4): marker, IEP PMID:22165968
- Mmp14 (matrix metallopeptidase 14): implicated via orthology, IEA based on MMP14 (Hsa)
- Ercc1 (ERCC excision repair 1, endonuclease non-catalytic subunit): implicated via orthology, IEA based on ERCC1 (Hsa)
- Fas (Fas cell surface death receptor): marker via orthology, IEA based on FAS (Hsa)
- Nos3 (nitric oxide synthase 3): implicated via orthology, IEA based on NOS3 (Hsa)
- Mmp1 (matrix metallopeptidase 1): implicated via orthology, IEA based on MMP1 (Hsa)
- Slc22a18 (solute carrier family 22, member 18): implicated via orthology, IEA based on SLC67A1 (Hsa)
- Mmp1b (matrix metallopeptidase 1b (interstitial collagenase)): implicated via orthology, IEA based on MMP1 (Hsa)
- Emx2 (empty spiracles homeobox 2): marker via orthology, IEA based on EMX2 (Hsa)
- Ptger3 (prostaglandin E receptor 3): marker, IEP PMID:22165968
- Cdc5l (cell division cycle 5-like): marker via orthology, IEA based on CDC5L (Hsa)
- Gpx3 (glutathione peroxidase 3): implicated via orthology, IEA based on GPX3 (Hsa)
- Foxa1 (forkhead box A1): marker via orthology, IEA based on FOXA1 (Hsa)
- Mmp12 (matrix metallopeptidase 12): implicated via orthology, IEA based on MMP12 (Hsa)
- Mmp9 (matrix metallopeptidase 9): marker via orthology, IEA based on MMP9 (Hsa)
- Abl1 (ABL proto-oncogene 1, non-receptor tyrosine kinase): implicated via orthology, IEA based on ABL1 (Hsa)
- Gstt1 (glutathione S-transferase theta 1): implicated via orthology, IEA based on GSTT1 (Hsa)
- Sod2 (superoxide dismutase 2): implicated, IDA PMID:17785574
- Smo (smoothened, frizzled class receptor): implicated, IMP PMID:23108119
- Vdr (vitamin D receptor): implicated via orthology, IEA based on VDR (Hsa)
- Kdr (kinase insert domain receptor): implicated via orthology, IEA based on KDR (Hsa)
- Ptgs1 (prostaglandin-endoperoxide synthase 1): marker, IEP PMID:22165968
- Cyp19a1 (cytochrome P450, family 19, subfamily a, polypeptide 1): implicated via orthology, IEA based on CYP19A1 (Hsa)

Further genes annotated to more specific terms (2):
- Cyp26a1 (cytochrome P450, family 26, subfamily a, polypeptide 1)
- Gpx7 (glutathione peroxidase 7)

Disease: esophagus adenocarcinoma
An esophageal carcinoma that derives from epithelial cells of glandular origin.
Identifier: DOID:4914
Synonyms: adenocarcinoma of esophagus; esophageal adenocarcinoma; oesophageal adenocarcinoma
Parent terms: is a esophageal carcinoma; is a adenocarcinoma; is a Esophageal Neoplasms
Child terms with annotated genes: Barrett's adenocarcinoma (3)
